# macrophage activation involved in immune response (GO:0002281)

Organism: Mus musculus
Source: miEAA, GO Annotations indirect mature

microRNAs (33):
mmu-miR-466k, mmu-miR-466h-5p, mmu-miR-216a-5p, mmu-miR-3098-3p, mmu-miR-466l-5p, mmu-miR-544-3p, mmu-miR-142a-3p, mmu-miR-351-5p, mmu-miR-1199-5p, mmu-miR-466i-5p, mmu-miR-298-5p, mmu-miR-466j, mmu-miR-292a-5p, mmu-miR-212-3p, mmu-miR-466n-5p, mmu-miR-296-3p, mmu-miR-145a-5p, mmu-miR-146a-5p, mmu-miR-125a-5p, mmu-miR-466d-5p, mmu-miR-741-3p, mmu-miR-124-3p, mmu-miR-1964-5p, mmu-miR-19a-3p, mmu-miR-216b-5p,
mmu-miR-290a-5p, mmu-miR-669m-5p, mmu-miR-487b-3p, mmu-miR-466m-5p, mmu-miR-1904, mmu-miR-143-3p, mmu-miR-712-5p, mmu-miR-125b-5p
